Organism: Caenorhabditis elegans
Source: WormEnrichr library Coexpression Predicted GO Biological Process 2018
Set type: genes predicted for the term from their co-expression with genes already linked to it

Genes (200):
mks-3, sfrp-1, ceh-27, ceh-37, hlb-1, hst-3.2, ftt-2, cfz-2, egl-46, ifta-2, tmem-231, kal-1, K07C11.10, sax-3, madd-2, lin-17, plx-2, dgn-1, sorf-1, hlh-13, his-41, nsy-4, ift-20, tap-1, pdi-2,
mig-2, mig-17, his-72, ergi-1, pmk-1, F26E4.3, arf-1, ceh-22, chd-3, tlp-1, W09D10.5, unc-62, F48F7.3, rabr-1, atf-2, daf-19, mls-2, vab-23, ceh-31, hlh-14, T06C12.12, ceh-34, mksr-2, srh-25, daf-10,
unc-42, egl-38, kap-1, wts-1, mec-8, ceh-36, F41E7.2, unc-3, aat-3, ceh-30, bbs-1, cav-2, osm-5, lin-11, cope-1, eya-1, coh-1, vab-3, ebax-1, clhm-1, hmg-1.2, arl-3, erd-2.1, zag-1, dyf-18,
cwn-2, ehn-3, ncap-1, lin-32, ceh-20, sdn-1, R04B3.2, B0205.4, unc-115, cyd-1, srh-219, bbs-8, alg-2, bus-17, cst-1, fax-1, syg-2, sup-26, lpr-6, lgc-20, nphp-1, lpr-1, plr-1, unc-84, frm-2,
skr-1, dlg-1, aptf-1, lin-66, dyf-1, unc-6, mab-21, cwn-1, ast-1, hlh-6, mls-1, egl-30, lgc-27, unc-39, col-76, mig-1, tbx-2, hbl-1, sor-1, pha-2, lgl-1, hmg-1.1, rhgf-2, pkn-1, unc-5,
tsp-21, unc-86, dsh-1, gei-4, calf-1, lpr-4, ham-1, gldi-4, hlh-15, sptf-1, ced-11, che-2, nmgp-1, lsy-2, tba-6, dma-1, ceh-32, pmk-3, sup-12, cdc-25.2, lim-4, ces-1, tmem-218, jmjd-3.1, ceh-28,
B0198.3, W03F9.4, ttx-1, ags-3, D1005.2, bbs-2, unc-30, nab-1, pax-3, ric-19, twf-2, C56G2.4, F47G4.4, pha-4, sup-37, atg-4.1, che-13, dpy-27, ldb-1, ttr-52, mps-2, mig-10, sgn-1, lim-7, galt-1,
fox-1, mab-20, vps-25, mig-13, T09F5.1, lrch-1, ceh-6, cnd-1, hch-1, osm-12, jbts-14, bro-1, dct-1, bus-18, osm-6, F14B4.1, let-4, abch-1, syd-2, mksr-1, ZK792.7, Y71F9AR.2, F57B9.1, sym-2, cnt-2

Gene set: neuron fate commitment (GO:0048663)
